# regulation of protein localization (GO:0032880)

Organism: Saccharomyces cerevisiae
Source: YeastEnrichr library GO Biological Process 2018
Set type: genes annotated to a Gene Ontology biological process

Genes (28):
BLI1, BLS1, BNI1, BUD14, BUD6, CNL1, DBF2, EDE1, HRR25, KXD1, MAK3, MSB3, PEA2, PHO80, PHO85, PTP2, PTP3, RAS2, RHO1, RSP5, SCH9, SNN1, SPA2, SUS1, VAB2,
YAR1, ZDS1, ZDS2
